Relations of Homo sapiens NKD1 in MSigDB transcription factor motif sets, through Pathway Commons

NKD1 has its expression controlled by BPTF; FOXA1; FOXA2; FOXI1; FOXJ1; FOXO4; HNF1A; LEF1; MECOM; REPIN1; TAL1; TCF3; TCF4.